Organism: Homo sapiens
Source: Enrichr library ENCODE and ChEA Consensus TFs from ChIP-X
Set type: target genes near binding peaks of a transcription factor in ChIP experiments

Genes (573):
AAAS, AATF, ABCE1, ABCF2, ACIN1, ACVR2B, ADK, ADPGK, AEN, AHI1, AIMP2, AKAP12, AKAP8, ALAD, ALYREF, ANGPTL4, ANKRD28, ANLN, ANP32A, ANP32B, AP4M1, ARHGAP35, ARID1A, ARL6IP1, ARPC5L,
ARV1, ASXL2, ATAD3A, ATG16L1, ATP13A1, ATP5F1B, ATP5F1C, ATP5F1E, ATP5IF1, ATP5MC2, ATP6V1F, ATPSCKMT, ATXN2L, ATXN3, BANF1, BAX, BCLAF1, BLOC1S6, BNIP1, BRIX1, BTF3L4, BYSL, BZW2, C7orf25, CACYBP,
CAD, CALR, CAPRIN1, CBX7, CCDC125, CCND1, CCNT2, CCT4, CCT5, CCT6A, CCT7, CDC123, CDCA5, CDCA7, CDK5RAP3, CDV3, CEP57, CETN3, CHAMP1, CHCHD5, CHID1, CIPC, CKS1B, CLNS1A, CLPB,
CNBP, CNOT8, CNOT9, COPS7A, COX8A, CSTF3, CTCF, DCAF13, DCP1B, DCTD, DCTPP1, DDX17, DDX19A, DDX21, DDX39A, DDX5, DHODH, DHX15, DHX37, DIDO1, DIS3, DKC1, DNAJB6, DPH5, DPH7,
DROSHA, DUS3L, DUS4L, DUSP12, E2F3, EARS2, EBNA1BP2, ECE2, EED, EEF1B2, EEF1E1, EEF2, EHMT2, EIF1AX, EIF2A, EIF3D, EIF3E, EIF4A1, EIF4EBP1, EIF5, EIF5A, EIF5B, ELP1, EMG1, EPC1,
ERCC1, ERI1, ETF1, ETFBKMT, EWSR1, EXOSC2, FAM120C, FASN, FASTKD2, FASTKD4, FASTKD5, FAU, FBXO31, FBXO5, FEM1C, FERRY3, FHIP2A, FKBP11, FLCN, FNBP4, FOXN2, FOXRED1, FPGS, FSAF1, FTL,
FUBP1, FUT9, FXR1, G3BP2, GAR1, GATAD2A, GATB, GCLC, GEMIN5, GJA1, GNAS, GNL1, GNL3, GOT2, GPATCH4, GPN1, GRWD1, GSTT2, GTF2I, GTF3A, GTPBP10, GUF1, H4C14, HAUS2, HAUS4,
HES1, HMGA1, HNRNPA1, HNRNPAB, HNRNPC, HNRNPD, HNRNPF, HNRNPK, HNRNPL, HNRNPR, HNRNPUL1, HOOK2, HSP90AA1, HSP90AB1, HSPA8, HSPBP1, HSPD1, HSPE1, IARS1, ICAM1, IER2, IGF2BP1, ILF3, INCENP, INO80,
INSIG1, IPO7, IVNS1ABP, JTB, KANSL2, KAT14, KBTBD3, KCNK5, KCTD13, KCTD9, KIF20A, KIF2C, KLF5, KLHDC4, KMT5A, KPNA1, KPNA2, KPNB1, KRR1, LAPTM4A, LDB1, LDLR, LIG4, LSG1, LSM12,
LSM4, LUC7L, LYRM7, MAP1S, MAP2K3, MAP3K7, MAT2A, MATR3, MBTPS1, MCM7, MCMBP, MED17, METTL1, METTL13, MGA, MIDN, MIF, MIX23, MLH1, MLLT6, MMAA, MNT, MORF4L1, MPHOSPH10, MRPL23,
MRPL45, MRPL48, MRPL50, MRPL57, MRPS18B, MRPS28, MRPS35, MRTO4, MTDH, MYBL2, NAA25, NACA, NARS1, NASP, NAT10, NDUFB5, NDUFV2, NEDD4, NFX1, NHP2, NIFK, NMD3, NME1, NME2, NME4,
NMRAL1, NOB1, NOC3L, NOL6, NOLC1, NOP10, NOP58, NPM1, NPM3, NTMT1, NUBP1, NUBP2, NUCLEOLIN, NUDCD3, NUP155, ODC1, ORC5, OSBPL1A, OSTC, PA2G4, PABPC1, PAICS, PAN2, PARN, PARP1,
PATZ1, PCDH10, PCNA, PDCD6, PDE4A, PDIA5, PER1, PEX12, PFN1, PHAF1, PIGW, PKM, PLA2G6, PLTP, PMF1, POLG2, POLI, POLR1A, POLR1B, POLR1D, PPCS, PPIA, PPIL1, PPM1A, PPP2R3C,
PPP6R3, PRDM4, PRDM5, PRKDC, PRMT1, PRMT7, PRPF31, PRPF38B, PSMD7, PSMG1, PTBP1, PTDSS2, PTGES3, PTMA, PTP4A1, PTRH2, PUM3, PUS1, PUS3, PWP1, RAB34, RAB8A, RACK1, RAD23B, RAD52,
RAD9A, RAD9B, RAE1, RAN, RANBP1, RANGAP1, RANGRF, RASSF3, RBM3, RBMX, RCC1, RCL1, RDM1, RFX7, RHBDD3, RHOF, RMP64, RNMT, RNPS1, RPA2, RPF2, RPL10, RPL11, RPL12, RPL15,
RPL17, RPL18, RPL18A, RPL19, RPL21, RPL22, RPL23, RPL23A, RPL26, RPL27, RPL27A, RPL28, RPL29, RPL3, RPL30, RPL31, RPL32, RPL35, RPL36, RPL36A, RPL36AL, RPL37, RPL37A, RPL38, RPL4,
RPL5, RPL6, RPL7, RPL7A, RPL8, RPLP1, RPLP2, RPP14, RPP25L, RPS11, RPS12, RPS13, RPS14, RPS15, RPS15A, RPS17, RPS18, RPS19, RPS2, RPS21, RPS23, RPS24, RPS25, RPS27, RPS27A,
RPS27L, RPS29, RPS3, RPS3A, RPS5, RPS6, RPS6KA1, RPS7, RPS8, RPS9, RPSA, RRP12, RRP15, RRP1B, RSL1D1, RTN4IP1, RYBP, SASS6, SCAMP4, SEC13, SEH1L, SERBP1, SET, SETD5, SF3B3,
SFPQ, SHMT1, SHMT2, SIN3A, SINHCAF, SLBP, SLC19A2, SLC25A11, SLC25A36, SLC25A39, SLC29A1, SLC35E1, SLC39A13, SLC3A2, SLC6A9, SLC9A8, SLX4IP, SMYD5, SNRPA, SNU13, SNX11, SOD1, SOX12, SPTBN1, SPTSSA,
SREBF1, SRFBP1, SRM, SRRM1, SRSF1, SRSF10, SRSF2, SRSF6, SSBP4, ST13, STC2, STT3A, SUZ12, SYF2, TAF1C, TAF1D, TARS1, TBL1XR1, TBL2, TCERG1, TCF3, TERT, TFAP4, TFDP1, TFRC,
TGIF2, THEM6, THUMPD3, TIAL1, TIGAR, TIMM17A, TIMM50, TLCD1, TMED10, TMEM209, TMEM39A, TMEM69, TMEM80, TMEM97, TNPO2, TOMM70, TP53, TRIB3, TRIM27, TRMO, TRMT1, TRMT10A, TRMT61A, TSACC, TSR1,
TUBB, TUBB4B, TUT1, TXN2, TXNL1, TXNL4A, UAP1L1, UBAP2, UBE3A, UCK2, UMPS, URI1, USP10, USP14, USP15, USP48, VKORC1, VPS26C, WDR3, WDR4, WDR75, WEE1, WIPI2, XPO1, XPO6,
XRCC5, YBX1, YBX3, YDJC, YME1L1, YWHAZ, ZBED4, ZBTB7B, ZC3H8, ZFP36L2, ZMAT3, ZNF146, ZNF286A, ZNF35, ZNF367, ZNF428, ZNF444, ZNF566, ZNF593, ZNF639, ZNF655, ZNF704, ZSCAN10

Gene set: MYC_CHEA
